# hsa-miR-199a-5p

Organism: Homo sapiens
Source: Harmonizome dataset TargetScan Predicted Nonconserved microRNA Targets
Set type: microRNA
Association: target gene-microRNA associations predicted using nonconserved miRNA seed sequences
Measurement: association by computational motif search

Genes (314):
ARL14EP, BLTP1, KCNV1, ZNF479, HBS1L, ZFAND4, TLDC2, ZNF563, CLEC2D, MRPS18C, USPL1, IGFBP1, TAFA2, POTEF, C1QL3, GFRAL, OPTN, CYP51A1, ZNF98, BEAN1, SMLR1, TSPYL1, VPS41, RSPH4A, CYP7B1,
BPIFC, HK2, DCAF8L1, ZNF492, ZNF419, MCTP1, ZNF440, MRPL30, ZNF558, GHITM, GAS2L2, FCAMR, COMT, CRB1, CD83, ZNF700, CLDN22, ELP6, FBXO30, ZNF776, CYB561, PDPN, GBP1, ZNF439, AP1S2,
NMNAT3, ZNF215, ZNF763, APLNR, DCLK1, FKBP11, GRTP1, SLC1A5, TMPRSS5, DOCK8-AS1, DTNBP1, LOC100506688, MUC21, CCPG1, AKR1C2, ZNF582, ZNF586, ZNF844, ZNF773, FGFBP2, ZNF418, SLC7A6, KLK7, OTULINL, FABP2,
BHMT, ZNF814, ZNF845, IL36B, CCDC15, ZNF611, PDE4DIP, POU3F2, SART3, JKAMP, HHIPL2, KCNK15, RCSD1, ZNF468, NEU3, TXNDC12, FBXO4, MGLL, KLHL32, SPDYE6, SYTL4, ZNF701, OPA3, LAGE3, CCDC152,
KCTD16, HECTD3, HCCS, SLC35A2, ZNF761, WDCP, CD207, XIRP1, SMC4, GALE, FCRL6, KNG1, IFT70A, RBM47, HAUS5, BEND7, FAM216B, AAGAB, MCIDAS, SLC24A4, C1orf21, ANKFY1, CAVIN2, RPUSD3, HDDC2,
ZNF615, CARHSP1, B3GALNT2, MRPL19, CCDC32, TMEM220, RXRB, EFHC2, BTRC, VMA21, UBE2D4, STAC, PEX3, ZNF594, MCUR1, GPR39, MCTP2, RNF207, NPY2R, CDH17, RTP4, KL, B3GALT1, ZNF792, A2ML1,
SERPINA5, POM121C, RCOR3, EPAS1, ANO10, NT5C3A, STRIP2, ACP4, ABCC6, TBC1D5, NFS1, SLC10A4, NLRC3, FAM161B, FXYD3, LYG2, PLA2G15, CTU2, EEF1A1, HMGA2, TRMT44, SLAMF1, DUSP14, ADAP2, ALG1,
ATP6V1C2, LIMS4, NLRP7, TET2, TXLNB, MICAL3, TESPA1, PRR35, PIGS, GPRASP1, USP29, VSIG4, TNFRSF21, LIMS3, CHD7, CABLES2, SEMA4D, RAB12, CCDC174, LTB4R2, ZNF589, IP6K3, GNG5, CHN2, ZNF347,
P3H2, ROGDI, ZNF19, ACHE, MAP7D2, SLC25A13, ESPN, PIGB, BAAT, DBF4, AADAT, NXT2, B3GNT3, ARHGEF28, CTSL, HSPA9, H2AZ2, CHRM1, FUBP1, EDNRB, GRAMD2A, CENPP, MEIS2, RPL36A, ATP9A,
SEC22C, CHODL, SESN1, ARHGEF10, BMP3, MUC17, MED4, CTTNBP2NL, SARM1, ANKRD33B, RARA, KANSL1L, FGF11, C1QTNF6, CRCT1, SCNN1G, ITGA8, MAGI2, IVNS1ABP, ZNF70, MRPS35, ZNF816-ZNF321P, ENTPD7, C2CD4A, ZNF425,
SPCS2, MINK1, NOM1, SPTB, RTL8C, RRP15, RAB11FIP1, XAF1, GNS, AKAP1, ATP6V1D, BKGD, LIPG, ZNF780A, GRIP1, DMRT1, KDM3B, FGD3, SNED1, IDS, KCNH2, GABPB1, WHAMM, PARP8, TMEM44,
RASGRP3, IL12RB2, RNF113B, MTMR2, FOXI1, DNAH7, TNK1, C8orf33, GZMB, KCP, CCT6A, TEP1, MIR646HG, RPAP2, NGB, VCF2, RPS10-NUDT3, USP44, FEN1, NT5DC1, TCHH, ZNF28, ATXN3, RAP1A, NUDT3,
ZNF704, STAM, ZBTB42, CD5L, ZNF81, CHURC1-FNTB, DERL2, TPCN1, OSBPL8, RBMX, PLEK2, NYNRIN, LCLAT1, FNTB

Link: http://www.targetscan.org/cgi-bin/targetscan/vert_70/targetscan.cgi?mirg=hsa-miR-199a-5p
